Gene set: map3k3
Species: Danio rerio
Database: FishEnrichr library GO Biological Process 2018
Set type: genes annotated to a Gene Ontology biological process

Genes (53):
- pimr164 (Pim proto-oncogene, serine/threonine kinase, related 164)
- tnikb (TRAF2 and NCK interacting kinase b)
- si:ch211-132b12
- pimr142 (Pim proto-oncogene, serine/threonine kinase, related 142)
- stk26 (serine/threonine protein kinase 26)
- btg1 (BTG anti-proliferation factor 1)
- mcl1a (MCL1 apoptosis regulator, BCL2 family member a)
- dusp3a (dual specificity phosphatase 3a)
- mcl1b (MCL1 apoptosis regulator, BCL2 family member b)
- dusp3b (dual specificity phosphatase 3b)
- map3k1 (mitogen-activated protein kinase kinase kinase 1, E3 ubiquitin protein ligase)
- pimr145 (Pim proto-oncogene, serine/threonine kinase, related 145)
- pimr168 (Pim proto-oncogene, serine/threonine kinase, related 168)
- dync1li1 (dynein, cytoplasmic 1, light intermediate chain 1)
- pimr148 (Pim proto-oncogene, serine/threonine kinase, related 148)
- c1ql4l (complement component 1, q subcomponent-like 4 like)
- si:dkey-80c24
- cks2 (CDC28 protein kinase regulatory subunit 2)
- scrib (scribble planar cell polarity protein)
- si:ch211-165a10
- pimr150 (Pim proto-oncogene, serine/threonine kinase, related 150)
- pimr152 (Pim proto-oncogene, serine/threonine kinase, related 152)
- ccne1 (cyclin E1)
- LOC796099 (serine/threonine-protein kinase pim-1-like)
- pimr154 (Pim proto-oncogene, serine/threonine kinase, related 154)
- stk24b (serine/threonine kinase 24b (STE20 homolog, yeast))
- pimr166 (Pim proto-oncogene, serine/threonine kinase, related 166)
- ccne2 (cyclin E2)
- map3k8 (mitogen-activated protein kinase kinase kinase 8)
- pimr130 (Pim proto-oncogene, serine/threonine kinase, related 130)
- pimr141 (Pim proto-oncogene, serine/threonine kinase, related 141)
- btg4 (BTG anti-proliferation factor 4)
- dync1li2 (dynein, cytoplasmic 1, light intermediate chain 2)
- cyld (CYLD lysine 63 deubiquitinase)
- pimr144 (Pim proto-oncogene, serine/threonine kinase, related 144)
- pimr153 (Pim proto-oncogene, serine/threonine kinase, related 153)
- pimr159 (Pim proto-oncogene, serine/threonine kinase, related 159)
- tnika (TRAF2 and NCK interacting kinase a)
- pak1 (p21 protein (Cdc42/Rac)-activated kinase 1)
- btg3 (BTG anti-proliferation factor 3)
- pimr147 (Pim proto-oncogene, serine/threonine kinase, related 147)
- map3k4 (mitogen-activated protein kinase kinase kinase 4)
- pimr167 (Pim proto-oncogene, serine/threonine kinase, related 167)
- pimr156 (Pim proto-oncogene, serine/threonine kinase, related 156)
- pimr165 (Pim proto-oncogene, serine/threonine kinase, related 165)
- btg2 (BTG anti-proliferation factor 2)
- pimr151 (Pim proto-oncogene, serine/threonine kinase, related 151)
- LOC101883541 (serine/threonine-protein kinase pim-1)
- map3k2 (mitogen-activated protein kinase kinase kinase 2)
- ccno (cyclin O)
- pimr146 (Pim proto-oncogene, serine/threonine kinase, related 146)
- pimr158 (Pim proto-oncogene, serine/threonine kinase, related 158)
- pimr140 (Pim proto-oncogene, serine/threonine kinase, related 140)
